Organism: Xenopus laevis
Source: Gene Ontology annotations
Aspect: biological process
Evidence codes: IEA electronic annotation

Genes annotated directly: acts upstream of or within, IEA (13):
- grp.L (gastrin releasing peptide L homeolog)
- grp.S (gastrin releasing peptide S homeolog)
- hcrt.L (hypocretin (orexin) neuropeptide precursor L homeolog)
- mchr1.2.L (melanin-concentrating hormone receptor 1, gene 2 L homeolog)
- nmb.S (neuromedin B S homeolog)
- pdyn.L (prodynorphin L homeolog)
- pdyn.S (prodynorphin S homeolog)
- penk.L (proenkephalin L homeolog)
- penk.S (proenkephalin S homeolog)
- pnoc.L (prepronociceptin L homeolog)
- pnoc.S (prepronociceptin S homeolog)
- scg5.L (secretogranin V L homeolog)
- scg5.S (secretogranin V S homeolog)

GO term: neuropeptide signaling pathway
A G protein-coupled receptor signaling pathway initiated by a neuropeptide binding to its receptor on the surface of a target cell, and ending with the regulation of a downstream cellular process.
Identifier: GO:0007218
Synonyms: neuropeptide signalling pathway
Parent terms: is a G protein-coupled receptor signaling pathway
